Bone marrow_CT2_Myeloid progenitor
Homo sapiens, Harmonizome dataset HuBMAP ASCT+B Annotations

Link: http://purl.obolibrary.org/obo/CL_0000839
Set type: cell type
Association: gene-cell type associations from curated genetic association studies
Measurement: association by various assays and literature curation

Genes (10):
- CD34 (CD34 molecule)
- MME (membrane metalloendopeptidase)
- NCAM1 (neural cell adhesion molecule 1)
- FLT3 (fms related receptor tyrosine kinase 3)
- SPI1 (Spi-1 proto-oncogene)
- CEBPB (CCAAT enhancer binding protein beta)
- CD38 (CD38 molecule)
- CD19 (CD19 molecule)
- KLF4 (KLF transcription factor 4)
- IRF8 (interferon regulatory factor 8)
